Relations of Homo sapiens HULC in curated interaction databases, through Pathway Commons

HULC interacts with ABI1 (BioGRID) [PMID 32572027]; ANAPC4 (BioGRID) [PMID 32572027]; ANAPC5 (BioGRID) [PMID 32572027]; ARHGEF7 (BioGRID) [PMID 32572027]; ASPH (BioGRID) [PMID 32572027]; ATP2B1 (BioGRID) [PMID 32572027]; BAG6 (BioGRID) [PMID 32572027]; BCAR1 (BioGRID) [PMID 32572027]; BIN1 (BioGRID) [PMID 32572027]; BLOC1S3 (BioGRID) [PMID 32572027]; C5orf15 (BioGRID) [PMID 32572027]; C7orf50 (BioGRID) [PMID 32572027]; CARD14 (BioGRID) [PMID 32572027]; CAVIN1 (BioGRID) [PMID 32572027]; CCT2 (BioGRID) [PMID 32572027]; CDC5L (BioGRID) [PMID 32572027]; CDH2 (BioGRID) [PMID 32572027]; CNN3 (BioGRID) [PMID 32572027]; COPG2 (BioGRID) [PMID 32572027]; CPSF3 (BioGRID) [PMID 32572027]; CPT1A (BioGRID) [PMID 32572027]; CSDE1 (BioGRID) [PMID 32572027]; CUL4B (BioGRID) [PMID 32572027]; DAXX (BioGRID) [PMID 32572027]; DCD (BioGRID) [PMID 32572027].
HULC interacts with DCTN4 (BioGRID) [PMID 32572027]; DDX24 (BioGRID) [PMID 32572027]; DDX50 (BioGRID) [PMID 32572027]; DHRS2 (BioGRID) [PMID 32572027]; DHX16 (BioGRID) [PMID 32572027]; DIAPH3 (BioGRID) [PMID 32572027]; DSC1 (BioGRID) [PMID 32572027]; DSG1 (BioGRID) [PMID 32572027]; DUS3L (BioGRID) [PMID 32572027]; DYNC1H1 (BioGRID) [PMID 32572027]; ECD (BioGRID) [PMID 32572027]; EDEM3 (BioGRID) [PMID 32572027]; EPB41 (BioGRID) [PMID 32572027]; ERBIN (BioGRID) [PMID 32572027]; ESYT2 (BioGRID) [PMID 32572027]; FGFR1 (BioGRID) [PMID 32572027]; FUBP3 (BioGRID) [PMID 32572027]; GMNN (BioGRID) [PMID 32572027]; GNAI2 (BioGRID) [PMID 32572027]; GNB2 (BioGRID) [PMID 32572027]; GPHN (BioGRID) [PMID 32572027]; GTF2I (BioGRID) [PMID 32572027]; GTF3C5 (BioGRID) [PMID 32572027]; H2AC14 (BioGRID) [PMID 32572027]; H4C1 (BioGRID) [PMID 32572027].
HULC interacts with H4C11 (BioGRID) [PMID 32572027]; H4C12 (BioGRID) [PMID 32572027]; H4C13 (BioGRID) [PMID 32572027]; H4C14 (BioGRID) [PMID 32572027]; H4C15 (BioGRID) [PMID 32572027]; H4C16 (BioGRID) [PMID 32572027]; H4C2 (BioGRID) [PMID 32572027]; H4C3 (BioGRID) [PMID 32572027]; H4C4 (BioGRID) [PMID 32572027]; H4C5 (BioGRID) [PMID 32572027]; H4C6 (BioGRID) [PMID 32572027]; H4C8 (BioGRID) [PMID 32572027]; H4C9 (BioGRID) [PMID 32572027]; HERC5 (BioGRID) [PMID 32572027]; HIRIP3 (BioGRID) [PMID 32572027]; HLA-C (BioGRID) [PMID 32572027]; HSP90B1 (BioGRID) [PMID 32572027]; HSPA8 (BioGRID) [PMID 32572027]; HSPA9 (BioGRID) [PMID 32572027]; IFIH1 (BioGRID) [PMID 32572027]; IFIT1 (BioGRID) [PMID 32572027]; IFIT2 (BioGRID) [PMID 32572027]; IFIT3 (BioGRID) [PMID 32572027]; IFIT5 (BioGRID) [PMID 32572027]; INF2 (BioGRID) [PMID 32572027].
HULC interacts with IVNS1ABP (BioGRID) [PMID 32572027]; KANK1 (BioGRID) [PMID 32572027]; KIF2A (BioGRID) [PMID 32572027]; L1CAM (BioGRID) [PMID 32572027]; LAMB3 (BioGRID) [PMID 32572027]; LARP4 (BioGRID) [PMID 32572027]; LARP4B (BioGRID) [PMID 32572027]; LDHA (BioGRID) [PMID 32572027]; LDHB (BioGRID) [PMID 32572027]; LGALS3BP (BioGRID) [PMID 32572027]; LIG1 (BioGRID) [PMID 32572027]; LPIN3 (BioGRID) [PMID 32572027]; LYPLA2P1 (BioGRID) [PMID 32572027]; MFAP1 (BioGRID) [PMID 32572027]; MGME1 (BioGRID) [PMID 32572027]; MRE11 (BioGRID) [PMID 32572027]; MRPL40 (BioGRID) [PMID 32572027]; NACC1 (BioGRID) [PMID 32572027]; NAPG (BioGRID) [PMID 32572027]; NCOR2 (BioGRID) [PMID 32572027]; NDRG1 (BioGRID) [PMID 32572027]; NELFCD (BioGRID) [PMID 32572027]; NFKB2 (BioGRID) [PMID 32572027]; NONO (BioGRID) [PMID 32572027]; NUFIP2 (BioGRID) [PMID 32572027].
HULC interacts with NUP98 (BioGRID) [PMID 32572027]; OAS3 (BioGRID) [PMID 32572027]; OASL (BioGRID) [PMID 32572027]; OXA1L (BioGRID) [PMID 32572027]; OXR1 (BioGRID) [PMID 32572027]; P3H3 (BioGRID) [PMID 32572027]; P4HA1 (BioGRID) [PMID 32572027]; P4HA2 (BioGRID) [PMID 32572027]; PDIA3 (BioGRID) [PMID 32572027]; PDPR (BioGRID) [PMID 32572027]; PELP1 (BioGRID) [PMID 32572027]; PFKP (BioGRID) [PMID 32572027]; PIP (BioGRID) [PMID 32572027]; PKM (BioGRID) [PMID 32572027]; PML (BioGRID) [PMID 32572027]; PODXL2 (BioGRID) [PMID 32572027]; PPFIBP1 (BioGRID) [PMID 32572027]; PPP4R1 (BioGRID) [PMID 32572027]; PPP6R1 (BioGRID) [PMID 32572027]; PROSER2 (BioGRID) [PMID 32572027]; PRPF8 (BioGRID) [PMID 32572027]; PSMB10 (BioGRID) [PMID 32572027]; PTBP1 (BioGRID) [PMID 32572027]; PXDN (BioGRID) [PMID 32572027]; PYCR2 (BioGRID) [PMID 32572027].
HULC interacts with RAD21 (BioGRID) [PMID 32572027]; RAI14 (BioGRID) [PMID 32572027]; RAP1GAP2 (BioGRID) [PMID 32572027]; RBM25 (BioGRID) [PMID 32572027]; RBSN (BioGRID) [PMID 32572027]; RELA (BioGRID) [PMID 32572027]; RELB (BioGRID) [PMID 32572027]; RETREG3 (BioGRID) [PMID 32572027]; RIGI (BioGRID) [PMID 32572027]; RIN1 (BioGRID) [PMID 32572027]; RIOK1 (BioGRID) [PMID 32572027]; ROCK2 (BioGRID) [PMID 32572027]; RPAP2 (BioGRID) [PMID 32572027]; RPS7 (BioGRID) [PMID 32572027]; SDCBP (BioGRID) [PMID 32572027]; SEC23A (BioGRID) [PMID 32572027]; SEC23B (BioGRID) [PMID 32572027]; SEC63 (BioGRID) [PMID 32572027]; SFPQ (BioGRID) [PMID 32572027]; SHMT2 (BioGRID) [PMID 32572027]; SLMAP (BioGRID) [PMID 32572027]; SLX9 (BioGRID) [PMID 32572027]; SMARCA4 (BioGRID) [PMID 32572027]; SMG5 (BioGRID) [PMID 32572027]; SND1 (BioGRID) [PMID 32572027].
HULC interacts with SQSTM1 (BioGRID) [PMID 32572027]; SSRP1 (BioGRID) [PMID 32572027]; TAPBP (BioGRID) [PMID 32572027]; TARDBP (BioGRID) [PMID 32572027]; TARS1 (BioGRID) [PMID 32572027]; TFCP2 (BioGRID) [PMID 32572027]; TGM2 (BioGRID) [PMID 32572027]; TLE5 (BioGRID) [PMID 32572027]; TOE1 (BioGRID) [PMID 32572027]; TOR1AIP1 (BioGRID) [PMID 32572027]; TSR1 (BioGRID) [PMID 32572027]; TWF2 (BioGRID) [PMID 32572027]; TXNDC5 (BioGRID) [PMID 32572027]; USP11 (BioGRID) [PMID 32572027]; VPS33A (BioGRID) [PMID 32572027]; XAB2 (BioGRID) [PMID 32572027]; XRCC1 (BioGRID) [PMID 32572027]; XRCC6 (BioGRID) [PMID 32572027]; YBX3 (BioGRID) [PMID 32572027]; ZC3HAV1 (BioGRID) [PMID 32572027]; ZFC3H1 (BioGRID) [PMID 32572027]; ZFP91 (BioGRID) [PMID 32572027]; ZGPAT (BioGRID) [PMID 32572027].